Organism: Homo sapiens
Source: miEAA, NPInter mature

microRNAs (41):
hsa-miR-4262, hsa-miR-181b-3p, hsa-miR-200a-5p, hsa-miR-6838-5p, hsa-miR-33a-3p, hsa-miR-107, hsa-miR-145-3p, hsa-miR-149-3p, hsa-miR-212-3p, hsa-miR-195-3p, hsa-miR-424-5p, hsa-miR-33b-3p, hsa-miR-760, hsa-miR-1224-3p, hsa-miR-16-1-3p, hsa-miR-4429, hsa-miR-103a-2-5p, hsa-miR-320c, hsa-miR-424-3p, hsa-miR-494-3p, hsa-miR-4500, hsa-miR-374b-3p, hsa-miR-320b, hsa-miR-4458, hsa-miR-217-5p,
hsa-miR-497-3p, hsa-miR-96-5p, hsa-miR-495-3p, hsa-miR-98-5p, hsa-miR-185-3p, hsa-miR-320d, hsa-miR-29b-1-5p, hsa-miR-15a-3p, hsa-miR-15b-3p, hsa-miR-141-3p, hsa-miR-615-3p, hsa-miR-320a-3p, hsa-miR-205-5p, hsa-miR-200a-3p, hsa-miR-5688, hsa-miR-218-1-3p

microRNA set: CDK6
